Phenotype: decreased immunoglobulin level
Species: Rattus norvegicus
Database: Rat Genome Database, Mammalian Phenotype annotations
Description: less than normal immunoglobulin level
Identifier: MP:0002460
Synonyms: decreased immunoglobulin concentration; hypogammaglobulinemia; reduced immunoglobulin concentration
Parent terms: is a abnormal immunoglobulin level
Child terms with annotated genes: decreased IgG level (1); decreased IgM level (1); decreased IgA level (1); decreased IgE level (1)

Genes whose perturbation gives this phenotype (1):
- Prkdc (protein kinase, DNA-activated, catalytic subunit): PMID:22981234

Further genes annotated to more specific terms (1):
Ighm
